Organism: Homo sapiens
Source: Harmonizome dataset GeneRIF Biological Term Annotations
Set type: biological term
Association: gene-biological term associations from literature-supported statements describing functions of genes
Measurement: association by literature curation

Genes (8):
MEF2A, PCNA, HTT, SHBG, MSH3, POLB, MSH2, AR

Set: cagn
